# hyperalgesia

Organism: Mus musculus (genes given as human orthologs)
Source: Harmonizome dataset MPO Gene-Phenotype Associations
Set type: phenotype
Association: gene-phenotype associations from phenotyping studies of knockout mice
Measurement: association by various assays depending on phenotype

increased sensitivity to painful stimuli; can be due to inflammatory response or due to damage to soft tissue containing nociceptors or injury to a peripheral nerve; it can be primary (at the site of the injury) or secondary (in the surrounding undamaged area) (Mammalian Phenotype Ontology, MP_0005407)

Genes (55):
- ACP3 (acid phosphatase 3)
- ADGRG1 (adhesion G protein-coupled receptor G1)
- ADORA1 (adenosine A1 receptor)
- AFF2 (ALF transcription elongation factor 2)
- ARX (aristaless related homeobox)
- ASIC3 (acid sensing ion channel subunit 3)
- B3GNT3 (UDP-GlcNAc:betaGal beta-1,3-N-acetylglucosaminyltransferase 3)
- BACE1 (beta-secretase 1)
- CACNA1A (calcium voltage-gated channel subunit alpha1 A)
- CD274 (CD274 molecule)
- CNTNAP2 (contactin associated protein 2)
- ESR2 (estrogen receptor 2)
- FABP3 (fatty acid binding protein 3)
- FBXO11 (F-box protein 11)
- FRMPD4 (FERM and PDZ domain containing 4)
- GABBR1 (gamma-aminobutyric acid type B receptor subunit 1)
- GABBR2 (gamma-aminobutyric acid type B receptor subunit 2)
- GABRA4 (gamma-aminobutyric acid type A receptor subunit alpha4)
- GABRR1 (gamma-aminobutyric acid type A receptor subunit rho1)
- GNAO1 (G protein subunit alpha o1)
- GRIA1 (glutamate ionotropic receptor AMPA type subunit 1)
- GRIA2 (glutamate ionotropic receptor AMPA type subunit 2)
- GRIN2A (glutamate ionotropic receptor NMDA type subunit 2A)
- GRIN2D (glutamate ionotropic receptor NMDA type subunit 2D)
- GRK5 (G protein-coupled receptor kinase 5)
- KCNA1 (potassium voltage-gated channel subfamily A member 1)
- KCND2 (potassium voltage-gated channel subfamily D member 2)
- LEP (leptin)
- LMO7 (LIM domain 7)
- MMP24 (matrix metallopeptidase 24)
- NDN (necdin, MAGE family member)
- NPB (neuropeptide B)
- NTRK1 (neurotrophic receptor tyrosine kinase 1)
- OPRL1 (opioid related nociceptin receptor 1)
- OPRM1 (opioid receptor mu 1)
- PDE8A (phosphodiesterase 8A)
- PITX3 (paired like homeodomain 3)
- PPARD (peroxisome proliferator activated receptor delta)
- PPP2R5D (protein phosphatase 2 regulatory subunit B'delta)
- PRX (periaxin)
- PSTPIP2 (proline-serine-threonine phosphatase interacting protein 2)
- PTGER1 (prostaglandin E receptor 1)
- PTPRG (protein tyrosine phosphatase receptor type G)
- RBFOX3 (RNA binding fox-1 homolog 3)
- SCN10A (sodium voltage-gated channel alpha subunit 10)
- SEMA6C (semaphorin 6C)
- SHANK3 (SH3 and multiple ankyrin repeat domains 3)
- SLC12A6 (solute carrier family 12 member 6)
- SLC40A1 (solute carrier family 40 member 1)
- SMN1 (survival of motor neuron 1, telomeric)
- SSTR4 (somatostatin receptor 4)
- TACR1 (tachykinin receptor 1)
- TLR2 (toll like receptor 2)
- TPCN2 (two pore segment channel 2)
- TRPA1 (transient receptor potential cation channel subfamily A member 1)

Link: http://www.informatics.jax.org/searches/Phat.cgi?id=MP:0005407
